primary failure of tooth eruption
Rattus norvegicus, Rat Genome Database disease ontology annotations

A tooth disease characterized by incomplete tooth eruption despite the presence of a clear eruption pathway that has material basis in heterozygous mutation in the PTHR1 gene on chromosome 3p21.31.

Identifier: DOID:0111341
Synonyms: dental noneruption; PFE; Posterior Openbite, Familial; POSTERIOR OPENBITE MALOCCLUSION, FAMILIAL; Primary Failure of Eruption, Nonsyndromic; Primary Retention of Teeth
Parent terms: is a autosomal dominant disease; is a tooth disease
Evidence codes: ISO sequence orthology

Genes annotated directly (1):
- Pth1r (parathyroid hormone 1 receptor): ISO from CTD; ISO from OMIM; ISO PMID:19061984; 2 more
